Relations of Homo sapiens PTGDS in MSigDB transcription factor motif sets, through Pathway Commons

PTGDS has its expression controlled by KLF12; NF1; NHLH1; PAX4; REPIN1.